Gene set: Biliary Cirrhosis, Primary, 1
Species: Homo sapiens
Database: Harmonizome dataset DisGeNET Gene-Disease Associations
Link: https://www.disgenet.org/browser/0/1/0/C4551595
Set type: disease
Association: gene-disease associations curated from genetic association studies
Measurement: genetic association by data aggregation from genome-wide association and other genetic association studies

Genes (42):
- SLC4A2 (solute carrier family 4 member 2)
- TYK2 (tyrosine kinase 2)
- ENTPD2 (ectonucleoside triphosphate diphosphohydrolase 2)
- IL12A (interleukin 12A)
- ABCB4 (ATP binding cassette subfamily B member 4)
- CCL5 (C-C motif chemokine ligand 5)
- IL12B (interleukin 12B)
- IL7R (interleukin 7 receptor)
- NSA2 (NSA2 ribosome biogenesis factor)
- LOXL2 (lysyl oxidase like 2)
- CD3D (CD3 delta subunit of T-cell receptor complex)
- CXCL10 (C-X-C motif chemokine ligand 10)
- ABCG2 (ATP binding cassette subfamily G member 2 (JR blood group))
- TGFB1 (transforming growth factor beta 1)
- TNFRSF1A (TNF receptor superfamily member 1A)
- CXCL9 (C-X-C motif chemokine ligand 9)
- SLC51A (solute carrier family 51 member A)
- CXCR5 (C-X-C motif chemokine receptor 5)
- NOS2 (nitric oxide synthase 2)
- NOS3 (nitric oxide synthase 3)
- KEAP1 (kelch like ECH associated protein 1)
- ICAM3 (intercellular adhesion molecule 3)
- CDH5 (cadherin 5)
- NFKB1 (nuclear factor kappa B subunit 1)
- SLC51B (SLC51 subunit beta)
- CYGB (cytoglobin)
- ALB (albumin)
- RELA (RELA proto-oncogene, NF-kB subunit)
- NFE2L2 (NFE2 like bZIP transcription factor 2)
- SPIB (Spi-B transcription factor)
- LOX (lysyl oxidase)
- KRT7 (keratin 7)
- MAPK14 (mitogen-activated protein kinase 14)
- CD80 (CD80 molecule)
- ABCC2 (ATP binding cassette subfamily C member 2)
- STAT4 (signal transducer and activator of transcription 4)
- DENND1B (DENN domain containing 1B)
- IGFBP1 (insulin like growth factor binding protein 1)
- MMEL1 (membrane metalloendopeptidase like 1)
- CLEC16A (C-type lectin domain containing 16A)
- UBD (ubiquitin like modifier D)
- HIF1A (hypoxia inducible factor 1 subunit alpha)
